# KIRREL1-IT1

Organism: Homo sapiens
Source: Enrichr library lncHUB lncRNA Co-Expression
Set type: genes whose expression correlates most with the named gene across public RNA-seq samples
Resource: https://amp.pharm.mssm.edu/lnchub/

Genes (100):
LDHAL6B, ZNF124, ANKRD61, RBM12B, MAK, SPDYE2, INO80D, OR13H1, WDR74, SPATA12, BIRC6, PHYKPL, NOTCH2NLA, PHC3, ZNF717, NFAT5, PRSS48, RC3H1, GCNT7, BAZ2B, TAS2R4, KMT2C, ANKRD36C, SFT2D2, ZBED6,
TAS2R43, VPS13B, LCOR, ARID2, GDAP2, SLC60A2, GPR52, SPDYE1, SPDYE6, HMBOX1, TAS2R30, ELOA3BP, PRRC2C, RGPD6, ZNF460, TAS2R19, TMPPE, TAS2R31, CACNB4, VMP1, PHIP, LPP, ATRX, UBN2, ELOA3DP,
SHPRH, KMT2E, POU5F2, GPR82, SUMO4, TAS2R46, ANKRD36, ELOA3P, ALMS1, TNRC6B, BRD4, KCNRG, TAS2R13, AGO3, TYW5, EBLN2, SPDYE5, SPDYE16, RBM15, RIF1, BTBD18, GJA9, GATAD2B, NEBL, ZNF805,
DSPP, ZNF782, TAS2R50, ADAM20, CDR1, RASA2, AGO2, ATXN2, PLEKHA3, DCP1A, PHF20L1, SPDYE2B, HIVEP1, BDP1, DIP2C-AS1, MBD5, WDPCP, HAPSTR1, SPATA31G1, ZNF8, OCLM, POU2F1, MYSM1, TAS2R3, ANKRD36B
